Organism: Homo sapiens
Source: miEAA, GO Annotations indirect mature

microRNAs (1):
hsa-miR-183-5p

microRNA set: detection of light stimulus (GO:0009583)
